TFCP2 (transcription factor CP2)
Homo sapiens, ChEA3 tissue library, circulatory

Content: genes co-expressed with the factor in samples of this tissue

Co-expressed genes (300):
CPSF7, HNRNPUL2, TAF15, SMG7, GNB1, PSME3, SF3B4, DROSHA, NRDC, UBAP2L, SRP68, SF3A1, ANP32B, POM121C, MDC1, EIF2AK1, PSMF1, ZNF384, ATIC, TEX261, POM121, SAP130, LTV1, FUS, ARL2BP,
PATL1, MT-CO1, BANF1, API5, RNF26, SF1, PCBP1, CHAMP1, YY2, EWSR1, PARP2, NOLC1, SLC35A4, SMC1A, STRAP, CDK11B, GORASP2, MT-ND1, MT-ND4, MYD88, HNRNPD, FCF1P2, PIAS3, SMPD4, SZRD1,
MT-ND2, POLR2A, ATN1, SEPHS2, SEC63, PRR13, DDX1, CHERP, DDX39B, SETD1B, MED27, PRPF19, RAC1, MT-CYB, RAVER1, U2AF2, GPATCH4, TAF6, DKC1, MED1, RAB11B, RRAGC, MGME1, DTNBP1, TRIP4,
DDX42, FARSB, RPA1, HNRNPM, RAB7A, TARDBP, SRPRA, HMGXB4, DONSON, CAPZB, PRRC2A, WDR53, AIFM1, CHMP4B, RBM18, ABITRAM, FAM86C1P, MCCC2, CNOT3, BRD2, HNRNPA3, USP14, ARF3, RUMY3, NOB1,
UTP4, NCOA6, RP4-657E11.10, USB1, PNMA1, PSMB2, UBQLN4, FKBP3, VAPB, FOXRED2, CIZ1, CCDC97, C1GALT1C1L, SYPL1, KHDRBS1, HNRNPA1P16, HNRNPUL1, COQ3, ATXN2L, RP11-384K6.6, REEP4, MT-ND5, MT-ATP6, GSK3A, AIDA,
TATDN2, EDC3, GLYR1, PPP2CB, AKT1S1, PROSER1, SETD1A, YWHAB, PTBP1, PTPN23, ZC3H18, TOMM34, LDOC1, HSPA5, GNAS, UBE2D2, MAPRE1, DAP, PABIR2, UBE2A, MT-CO3, HM13, UBP1, SORBS3, PIP5K1A,
DCLRE1B, GANAB, TTC31, RTL8A, METAP1D, PDAP1, CTDNEP1, CS, SF3B2, YLPM1, CASC3, CKAP2L, NSFL1C, SRRT, HNRNPUL2-BSCL2, RNPS1, COPS6, CWC27, SNRNP200, JHY, BNIP3P11, CNDP2, E2F3, TFE3, PSMC5,
ZC3H7A, EP400, RIPOR1, SRM, PFN1, SPMIP4, DAZAP2, PRCC, AC006449.1, AC006449.2, PELP1, SYNCRIP, SSRP1, TSLIG3B, MNS1, ILF3, INTS12, CRTC2, ZSWIM9, PRMT5, PA2G4, XPO7, UBE2E3, MANBAL, CDC25B,
BAZ2A, BTF3, MTFR2, FUBP3, MLF2, ANKHD1-EIF4EBP3, UBE2V1, MRFAP1, MAML1, NAT10, PYGO2, AP2B1, USP10, CCDC86, HTATSF1, ATP5F1B, EEFSEC, GPR107, PLAGL2, FRG1BP, NSUN2, DDX12P, R3HDM1, TGOLN2, HDAC1,
NUDC, NCAPG2, RAB13, PTPRA, UBA1, APEX1, SAFB, EMD, ERCC3, CDC16, HDAC2, LAS1L, ORC3, SYCE2, RPP40, CAPNS1, TERF2, YBEY, MT-CO2, NDUFV2P1, ZFAND3, TULP3, TYMS, MDH2, NUP188,
PTPA, SIGMAR1, HMBS, ATXN10, KDM4D, CNPPD1, MIEF1, SRP72, CHTF8, ZNF664, PRPS1P2, TSR2, SCAMP3, DNAJC11, TRIM44, SP2, COPZ1, TOP1, ZNF137P, NOP2, POLDIP3, UBE2K, SCAMP2, TWNK, LDHB,
RPL5, ACIN1, TM9SF4, SETD9, ERG28, C6orf136, TEX14BP, PAICS, ERAL1, SLC35G1, SUPT16H, CSNK1D, PTMS, STX16, CLYBL, YWHAE, SNAP29, IKZF4, RPN2, HNRNPA1, DENR, ACTL6A, KIF23, SMARCB1, MTF1
